Organism: Rattus norvegicus
Source: Rat Genome Database, Mammalian Phenotype annotations

Genes whose perturbation gives this phenotype (1):
- Trpv3 (transient receptor potential cation channel, subfamily V, member 3): PMID:16858425

Phenotype: increased mast cell number
greater than expected number of the cells that are found in almost all tissues, containing numerous basophilic granules and capable of releasing large amounts of histamine and heparin upon activation
Identifier: MP:0000324
Synonyms: mastocytosis
Parent terms: is a increased granulocyte number; is a abnormal mast cell number
